# surfactant

Organism: Homo sapiens
Source: Harmonizome dataset GeneRIF Biological Term Annotations
Set type: biological term
Association: gene-biological term associations from literature-supported statements describing functions of genes
Measurement: association by literature curation

Genes (48):
- ABCA3 (ATP binding cassette subfamily A member 3)
- AGER (advanced glycosylation end-product specific receptor)
- BPIFA1 (BPI fold containing family A member 1)
- CD47 (CD47 molecule)
- CEACAM6 (CEA cell adhesion molecule 6)
- CEBPA (CCAAT enhancer binding protein alpha)
- CKAP4 (cytoskeleton associated protein 4)
- CSF2RA (colony stimulating factor 2 receptor subunit alpha)
- CTSH (cathepsin H)
- DMBT1 (deleted in malignant brain tumors 1)
- GKN2 (gastrokine 2)
- HP (haptoglobin)
- IRAK3 (interleukin 1 receptor associated kinase 3)
- ITM2B (integral membrane protein 2B)
- LMAN1 (lectin, mannose binding 1)
- LPCAT1 (lysophosphatidylcholine acyltransferase 1)
- MFAP4 (microfibril associated protein 4)
- MIR150 (microRNA 150)
- MIR206 (microRNA 206)
- MPO (myeloperoxidase)
- MRC2 (mannose receptor C-type 2)
- MST1R (macrophage stimulating 1 receptor)
- NAPSA (napsin A aspartic peptidase)
- NFATC3 (nuclear factor of activated T cells 3)
- NKX2-1 (NK2 homeobox 1)
- NR3C1 (nuclear receptor subfamily 3 group C member 1)
- P2RX7 (purinergic receptor P2X 7)
- PARP1 (poly(ADP-ribose) polymerase 1)
- PARP2 (poly(ADP-ribose) polymerase 2)
- PIK3CG (phosphatidylinositol-4,5-bisphosphate 3-kinase catalytic subunit gamma)
- PLA2G2A (phospholipase A2 group IIA)
- PLAU (plasminogen activator, urokinase)
- PLCB1 (phospholipase C beta 1)
- PLIN2 (perilipin 2)
- PPARG (peroxisome proliferator activated receptor gamma)
- RNASE3 (ribonuclease A family member 3)
- SCGB1A1 (secretoglobin family 1A member 1)
- SFTA2 (surfactant associated 2)
- SFTPA1 (surfactant protein A1)
- SFTPA2 (surfactant protein A2)
- SFTPB (surfactant protein B)
- SFTPC (surfactant protein C)
- SFTPD (surfactant protein D)
- SIRPA (signal regulatory protein alpha)
- SMAD3 (SMAD family member 3)
- TGFB1 (transforming growth factor beta 1)
- VAMP2 (vesicle associated membrane protein 2)
- VIM (vimentin)
